Organism: Bos taurus
Source: Gene Ontology annotations
Aspect: biological process
Evidence codes: IEA electronic annotation

Genes annotated directly (3):
- KIF14 (kinesin family member 14): involved in, IEA
- DIXDC1 (DIX domain containing 1): involved in, IEA
- SIX3 (SIX homeobox 3): involved in, IEA

Further genes annotated to more specific terms (5):
- NUMBL (NUMB like endocytic adaptor protein)
- PCM1 (pericentriolar material 1)
- NUMB (NUMB endocytic adaptor protein)
- DCT (dopachrome tautomerase)
- AKNA (AT-hook transcription factor)

GO term: cell proliferation in forebrain
The creation of greater cell numbers in the forebrain due to cell division of progenitor cells.
Identifier: GO:0021846
Parent terms: is a neural precursor cell proliferation; part of forebrain development
Child terms with annotated genes: neuroblast division in subventricular zone (3); forebrain ventricular zone progenitor cell division (2); interkinetic nuclear migration (1)
